FLUTICASONE
Homo sapiens, DGIdb

Targets (18):
- CA10 (carbonic anhydrase 10 (inactive)): PharmGKB
- CCL5 (C-C motif chemokine ligand 5): NCI
- CD14 (CD14 molecule): PharmGKB
- CD163 (CD163 molecule): NCI
- CSF2 (colony stimulating factor 2): NCI
- CYP3A4 (cytochrome P450 family 3 subfamily A member 4): PharmGKB
- CYP3A5 (cytochrome P450 family 3 subfamily A member 5): PharmGKB
- GLCCI1 (glucocorticoid induced 1): PharmGKB
- HSPA4 (heat shock protein family A (Hsp70) member 4): NCI
- IL10 (interleukin 10): NCI
- IL1B (interleukin 1 beta): NCI
- NR3C1 (nuclear receptor subfamily 3 group C member 1): agonist; ChEMBL, GuideToPharmacology, TEND, TTD, TdgClinicalTrial
- NR3C2 (nuclear receptor subfamily 3 group C member 2): agonist; GuideToPharmacology
- ORMDL3 (ORMDL sphingolipid biosynthesis regulator 3): PharmGKB
- PGR (progesterone receptor): agonist; GuideToPharmacology
- PLA2G4A (phospholipase A2 group IVA): TEND
- TMCO6 (transmembrane and coiled-coil domains 6): PharmGKB
- TNFRSF8 (TNF receptor superfamily member 8): NCI
